Organism: Mus musculus
Source: miEAA, GO Annotations indirect mature

microRNAs (4):
- mmu-miR-140-5p
- mmu-miR-155-5p
- mmu-miR-223-3p
- mmu-miR-5101

microRNA set: nucleic acid phosphodiester bond hydrolysis (GO:0090305)
